# WRKY50 (AT5G26170) (part 2 of 4)

Organism: Arabidopsis thaliana
Source: AGRIS AtRegNet

DAP-seq targets, PMID 27203113, continued:
AT2G20400, AT2G20420, AT2G20463, AT2G20480, AT2G20562, AT2G20613, AT2G20720, AT2G20780, AT2G20790, AT2G20805, AT2G20835, AT2G20921, AT2G21020, AT2G21110, AT2G21195, AT2G21220, AT2G21230, AT2G21310, AT2G21380, AT2G21430, AT2G21480, AT2G21500, AT2G21520, AT2G21550, AT2G21690,
AT2G21780, AT2G21840, AT2G21905, AT2G22030, AT2G22060, AT2G22122, AT2G22160, AT2G22220, AT2G22380, AT2G22460, AT2G22510, AT2G22530, AT2G22610, AT2G22620, AT2G22660, AT2G22730, AT2G22750, AT2G22760, AT2G22802, AT2G22805, AT2G22820, AT2G22880, AT2G22941, AT2G22942, AT2G23060,
AT2G23067, AT2G23093, AT2G23118, AT2G23160, AT2G23200, AT2G23270, AT2G23300, AT2G23321, AT2G23330, AT2G23360, AT2G23450, AT2G23500, AT2G23520, AT2G23530, AT2G23680, AT2G23700, AT2G23710, AT2G23720, AT2G23780, AT2G23790, AT2G23834, AT2G23870, AT2G23910, AT2G23950, AT2G24130,
AT2G24140, AT2G24160, AT2G24165, AT2G24170, AT2G24230, AT2G24240, AT2G24280, AT2G24300, AT2G24370, AT2G24390, AT2G24480, AT2G24530, AT2G24550, AT2G24560, AT2G24600, AT2G24615, AT2G24620, AT2G24645, AT2G24680, AT2G24693, AT2G24700, AT2G24735, AT2G24800, AT2G24830, AT2G24860,
AT2G25025, AT2G25070, AT2G25120, AT2G25185, AT2G25200, AT2G25210, AT2G25270, AT2G25280, AT2G25305, AT2G25380, AT2G25409, AT2G25410, AT2G25420, AT2G25430, AT2G25450, AT2G25460, AT2G25480, AT2G25482, AT2G25500, AT2G25520, AT2G25590, AT2G25697, AT2G25720, AT2G25730, AT2G25735,
AT2G25780, AT2G25790, AT2G25800, AT2G25950, AT2G25975, AT2G25980, AT2G25990, AT2G26130, AT2G26190, AT2G26210, AT2G26215, AT2G26230, AT2G26240, AT2G26270, AT2G26360, AT2G26380, AT2G26450, AT2G26470, AT2G26600, AT2G26690, AT2G26730, AT2G26780, AT2G26810, AT2G26860, AT2G26865,
AT2G26920, AT2G26940, AT2G26970, AT2G27080, AT2G27130, AT2G27160, AT2G27180, AT2G27228, AT2G27270, AT2G27280, AT2G27310, AT2G27315, AT2G27320, AT2G27340, AT2G27389, AT2G27420, AT2G27430, AT2G27540, AT2G27580, AT2G27590, AT2G27630, AT2G27660, AT2G27720, AT2G27870, AT2G27900,
AT2G27936, AT2G27980, AT2G28010, AT2G28060, AT2G28080, AT2G28090, AT2G28105, AT2G28120, AT2G28140, AT2G28150, AT2G28220, AT2G28270, AT2G28280, AT2G28310, AT2G28315, AT2G28390, AT2G28426, AT2G28450, AT2G28507, AT2G28540, AT2G28570, AT2G28590, AT2G28605, AT2G28620, AT2G28625,
AT2G28660, AT2G28710, AT2G28720, AT2G28750, AT2G28780, AT2G28810, AT2G28920, AT2G28940, AT2G28960, AT2G28970, AT2G28990, AT2G29000, AT2G29010, AT2G29065, AT2G29070, AT2G29150, AT2G29220, AT2G29250, AT2G29280, AT2G29310, AT2G29320, AT2G29340, AT2G29430, AT2G29600, AT2G29620,
AT2G29628, AT2G29670, AT2G29790, AT2G29810, AT2G29910, AT2G29970, AT2G29995, AT2G30020, AT2G30032, AT2G30060, AT2G30090, AT2G30150, AT2G30190, AT2G30380, AT2G30550, AT2G30600, AT2G30650, AT2G30660, AT2G30766, AT2G30780, AT2G30820, AT2G30840, AT2G30890, AT2G30933, AT2G30942,
AT2G30985, AT2G31018, AT2G31050, AT2G31110, AT2G31210, AT2G31290, AT2G31335, AT2G31345, AT2G31370, AT2G31420, AT2G31425, AT2G31432, AT2G31540, AT2G31625, AT2G31670, AT2G31700, AT2G31710, AT2G31730, AT2G31740, AT2G31790, AT2G31800, AT2G31820, AT2G31850, AT2G31902, AT2G31945,
AT2G31990, AT2G32000, AT2G32030, AT2G32050, AT2G32090, AT2G32110, AT2G32140, AT2G32170, AT2G32179, AT2G32220, AT2G32280, AT2G32291, AT2G32295, AT2G32320, AT2G32340, AT2G32350, AT2G32380, AT2G32415, AT2G32430, AT2G32450, AT2G32487, AT2G32500, AT2G32580, AT2G32750, AT2G32795,
AT2G33140, AT2G33160, AT2G33170, AT2G33205, AT2G33255, AT2G33320, AT2G33350, AT2G33390, AT2G33400, AT2G33420, AT2G33490, AT2G33509, AT2G33640, AT2G33690, AT2G33720, AT2G33760, AT2G33780, AT2G33793, AT2G33845, AT2G33847, AT2G33850, AT2G33855, AT2G33890, AT2G33910, AT2G33930,
AT2G33950, AT2G33970, AT2G34000, AT2G34040, AT2G34060, AT2G34186, AT2G34190, AT2G34210, AT2G34230, AT2G34240, AT2G34250, AT2G34320, AT2G34330, AT2G34400, AT2G34450, AT2G34655, AT2G34670, AT2G34700, AT2G34740, AT2G34840, AT2G34990, AT2G35030, AT2G35050, AT2G35090, AT2G35215,
AT2G35360, AT2G35382, AT2G35410, AT2G35450, AT2G35570, AT2G35590, AT2G35658, AT2G35680, AT2G35730, AT2G35742, AT2G35850, AT2G35859, AT2G35880, AT2G35910, AT2G36040, AT2G36180, AT2G36210, AT2G36220, AT2G36255, AT2G36290, AT2G36330, AT2G36340, AT2G36370, AT2G36410, AT2G36440,
AT2G36470, AT2G36550, AT2G36560, AT2G36630, AT2G36650, AT2G36690, AT2G36695, AT2G36700, AT2G36810, AT2G36815, AT2G36854, AT2G36860, AT2G36895, AT2G37050, AT2G37070, AT2G37110, AT2G37140, AT2G37200, AT2G37220, AT2G37290, AT2G37435, AT2G37440, AT2G37500, AT2G37510, AT2G37540,
AT2G37600, AT2G37700, AT2G37730, AT2G37820, AT2G37830, AT2G37880, AT2G37900, AT2G37910, AT2G37950, AT2G37960, AT2G37980, AT2G37990, AT2G38010, AT2G38090, AT2G38100, AT2G38240, AT2G38250, AT2G38255, AT2G38465, AT2G38480, AT2G38510, AT2G38550, AT2G38646, AT2G38660, AT2G38823,
AT2G38840, AT2G38870, AT2G38890, AT2G38970, AT2G39040, AT2G39130, AT2G39160, AT2G39210, AT2G39260, AT2G39270, AT2G39360, AT2G39400, AT2G39410, AT2G39420, AT2G39518, AT2G39530, AT2G39560, AT2G39610, AT2G39630, AT2G39710, AT2G39795, AT2G39805, AT2G39850, AT2G39851, AT2G39910,
AT2G39920, AT2G39950, AT2G39960, AT2G39980, AT2G40004, AT2G40008, AT2G40070, AT2G40085, AT2G40110, AT2G40113, AT2G40200, AT2G40205, AT2G40230, AT2G40260, AT2G40270, AT2G40400, AT2G40440, AT2G40460, AT2G40520, AT2G40710, AT2G40711, AT2G40745, AT2G40770, AT2G40820, AT2G40920,
AT2G40990, AT2G40995, AT2G41020, AT2G41050, AT2G41060, AT2G41170, AT2G41178, AT2G41225, AT2G41233, AT2G41250, AT2G41342, AT2G41380, AT2G41440, AT2G41451, AT2G41470, AT2G41475, AT2G41550, AT2G41620, AT2G41640, AT2G41710, AT2G41730, AT2G41760, AT2G41780, AT2G41790, AT2G41810,
AT2G41830, AT2G41835, AT2G41870, AT2G41945, AT2G41950, AT2G41970, AT2G42020, AT2G42060, AT2G42100, AT2G42110, AT2G42140, AT2G42170, AT2G42310, AT2G42350, AT2G42360, AT2G42420, AT2G42450, AT2G42460, AT2G42480, AT2G42490, AT2G42520, AT2G42550, AT2G42660, AT2G42710, AT2G42730,
AT2G42835, AT2G42860, AT2G42885, AT2G42900, AT2G42950, AT2G42980, AT2G43140, AT2G43141, AT2G43150, AT2G43160, AT2G43210, AT2G43235, AT2G43255, AT2G43280, AT2G43371, AT2G43590, AT2G43600, AT2G43610, AT2G43620, AT2G43630, AT2G43660, AT2G43690, AT2G43700, AT2G43720, AT2G43740,
AT2G43760, AT2G43795, AT2G43830, AT2G43871, AT2G43890, AT2G43932, AT2G44010, AT2G44060, AT2G44140, AT2G44200, AT2G44210, AT2G44220, AT2G44260, AT2G44280, AT2G44360, AT2G44370, AT2G44390, AT2G44420, AT2G44430, AT2G44500, AT2G44578, AT2G44581, AT2G44600, AT2G44760, AT2G44770,
AT2G44780, AT2G44798, AT2G44820, AT2G44920, AT2G44930, AT2G44940, AT2G45040, AT2G45120, AT2G45220, AT2G45460, AT2G45530, AT2G45540, AT2G45710, AT2G45750, AT2G45820, AT2G45850, AT2G45910, AT2G45920, AT2G46150, AT2G46170, AT2G46250, AT2G46360, AT2G46375, AT2G46380, AT2G46455,
AT2G46493, AT2G46494, AT2G46535, AT2G46550, AT2G46560, AT2G46620, AT2G46630, AT2G46662, AT2G46690, AT2G46735, AT2G46780, AT2G46915, AT2G46940, AT2G47010, AT2G47120, AT2G47150, AT2G47200, AT2G47250, AT2G47310, AT2G47500, AT2G47540, AT2G47550, AT2G47630, AT2G47660, AT2G47680,
AT2G47720, AT2G47740, AT2G47790, AT2G47820, AT2G47890, AT2G47960, AT2G48000, AT2G48030, AT2G48080, AT2G48160, AT3G01030, AT3G01060, AT3G01175, AT3G01230, AT3G01300, AT3G01323, AT3G01325, AT3G01326, AT3G01327, AT3G01331, AT3G01345, AT3G01472, AT3G01490, AT3G01513, AT3G01620,
AT3G01710, AT3G01720, AT3G01790, AT3G01800, AT3G01810, AT3G01870, AT3G01880, AT3G01930, AT3G01960, AT3G02060, AT3G02065, AT3G02100, AT3G02200, AT3G02242, AT3G02250, AT3G02315, AT3G02370, AT3G02400, AT3G02420, AT3G02430, AT3G02500, AT3G02530, AT3G02630, AT3G02670, AT3G02700,
AT3G02750, AT3G02840, AT3G02880, AT3G02890, AT3G03060, AT3G03070, AT3G03130, AT3G03140, AT3G03280, AT3G03290, AT3G03320, AT3G03360, AT3G03405, AT3G03510, AT3G03560, AT3G03590, AT3G03670, AT3G03680, AT3G03700, AT3G03726, AT3G03826, AT3G03828, AT3G03845, AT3G03852, AT3G03855,
AT3G03920, AT3G03930, AT3G04000, AT3G04140, AT3G04220, AT3G04250, AT3G04300, AT3G04310, AT3G04330, AT3G04360, AT3G04410, AT3G04470, AT3G04490, AT3G04500, AT3G04550, AT3G04590, AT3G04600, AT3G04700, AT3G04750, AT3G04760, AT3G04850, AT3G04854, AT3G04900, AT3G04903, AT3G04960,
AT3G04970, AT3G04980, AT3G04990, AT3G05050, AT3G05100, AT3G05150, AT3G05152, AT3G05170, AT3G05220, AT3G05230, AT3G05260, AT3G05270, AT3G05320, AT3G05340, AT3G05350, AT3G05390, AT3G05425, AT3G05440, AT3G05460, AT3G05550, AT3G05570, AT3G05640, AT3G05670, AT3G05725, AT3G05727,
AT3G05730, AT3G05755, AT3G05900, AT3G05935, AT3G06000, AT3G06070, AT3G06125, AT3G06130, AT3G06142, AT3G06145, AT3G06170, AT3G06180, AT3G06210, AT3G06220, AT3G06280, AT3G06410, AT3G06437, AT3G06440, AT3G06450, AT3G06470, AT3G06480, AT3G06530, AT3G06570, AT3G06600, AT3G06620,
AT3G06640, AT3G06665, AT3G06750, AT3G06780, AT3G06880, AT3G06962, AT3G07010, AT3G07025, AT3G07030, AT3G07170, AT3G07195, AT3G07200, AT3G07210, AT3G07230, AT3G07260, AT3G07273, AT3G07274, AT3G07320, AT3G07340, AT3G07350, AT3G07450, AT3G07500, AT3G07510, AT3G07540, AT3G07570,
AT3G07600, AT3G07620, AT3G07660, AT3G07690, AT3G07700, AT3G07750, AT3G07760, AT3G07870, AT3G07910, AT3G07920, AT3G07930, AT3G08520, AT3G08600, AT3G08762, AT3G08820, AT3G08870, AT3G08910, AT3G08960, AT3G08990, AT3G09000, AT3G09010, AT3G09030, AT3G09050, AT3G09060, AT3G09085,
AT3G09280, AT3G09310, AT3G09330, AT3G09385, AT3G09410, AT3G09550, AT3G09720, AT3G09735, AT3G09750, AT3G09830, AT3G09925, AT3G09960, AT3G09990, AT3G10015, AT3G10020, AT3G10180, AT3G10195, AT3G10250, AT3G10260, AT3G10300, AT3G10310, AT3G10330, AT3G10350, AT3G10430, AT3G10610,
AT3G10680, AT3G10720, AT3G10780, AT3G10815, AT3G10845, AT3G10880, AT3G10910, AT3G10912, AT3G10915, AT3G10930, AT3G10986, AT3G11000, AT3G11120, AT3G11130, AT3G11230, AT3G11300, AT3G11310, AT3G11320, AT3G11402, AT3G11405, AT3G11420, AT3G11450, AT3G11500, AT3G11560, AT3G11580,
AT3G11720, AT3G11745, AT3G11760, AT3G11810, AT3G11860, AT3G11960, AT3G12020, AT3G12030, AT3G12040, AT3G12100, AT3G12150, AT3G12260, AT3G12340, AT3G12345, AT3G12370, AT3G12390, AT3G12410, AT3G12460, AT3G12587, AT3G12620, AT3G12710, AT3G12835, AT3G12870, AT3G12900, AT3G12910,
AT3G12915, AT3G12977, AT3G12981, AT3G13000, AT3G13020, AT3G13030, AT3G13061, AT3G13120, AT3G13160, AT3G13228, AT3G13250, AT3G13403, AT3G13430, AT3G13432, AT3G13433, AT3G13437, AT3G13480, AT3G13500, AT3G13525, AT3G13560, AT3G13590, AT3G13594, AT3G13600, AT3G13610, AT3G13662,
AT3G13670, AT3G13672, AT3G13770, AT3G13800, AT3G13820, AT3G13830, AT3G13880, AT3G13882, AT3G13898, AT3G13910, AT3G13930, AT3G13950, AT3G13965, AT3G13980, AT3G13990, AT3G14025, AT3G14030, AT3G14060, AT3G14067, AT3G14100, AT3G14120, AT3G14170, AT3G14172, AT3G14240, AT3G14260,
AT3G14360, AT3G14395, AT3G14452, AT3G14470, AT3G14475, AT3G14517, AT3G14710, AT3G14740, AT3G14830, AT3G14840, AT3G14880, AT3G14910, AT3G15080, AT3G15090, AT3G15115, AT3G15140, AT3G15160, AT3G15240, AT3G15250, AT3G15300, AT3G15310, AT3G15350, AT3G15357, AT3G15410, AT3G15420,
AT3G15430, AT3G15470, AT3G15480, AT3G15518, AT3G15585, AT3G15604, AT3G15610, AT3G15630, AT3G15640, AT3G15710, AT3G15760, AT3G15935, AT3G15940, AT3G15960, AT3G16060, AT3G16175, AT3G16180, AT3G16190, AT3G16280, AT3G16510, AT3G16555, AT3G16565, AT3G16750, AT3G16800, AT3G16840,
AT3G16850, AT3G16880, AT3G16900, AT3G16940, AT3G17080, AT3G17090, AT3G17100, AT3G17120, AT3G17140, AT3G17150, AT3G17225, AT3G17230, AT3G17270, AT3G17350, AT3G17365, AT3G17380, AT3G17410, AT3G17500, AT3G17580, AT3G17710, AT3G17740, AT3G17770, AT3G17780, AT3G17830, AT3G17845,
AT3G17850, AT3G17920, AT3G17998, AT3G18050, AT3G18150, AT3G18170, AT3G18250, AT3G18280, AT3G18291, AT3G18300, AT3G18410, AT3G18450, AT3G18460, AT3G18510, AT3G18530, AT3G18535, AT3G18580, AT3G18620, AT3G18640, AT3G18720, AT3G18773, AT3G18779, AT3G18790, AT3G18840, AT3G18930,
AT3G18940, AT3G18950, AT3G18952, AT3G19010, AT3G19025, AT3G19055, AT3G19085, AT3G19100, AT3G19120, AT3G19200, AT3G19250, AT3G19300, AT3G19360, AT3G19370, AT3G19430, AT3G19500, AT3G19508, AT3G19530, AT3G19550, AT3G19615, AT3G19660, AT3G19663, AT3G19800, AT3G19900, AT3G19940,
AT3G20030, AT3G20160, AT3G20260, AT3G20270, AT3G20340, AT3G20350, AT3G20360, AT3G20380, AT3G20460, AT3G20590, AT3G20610, AT3G20620, AT3G20640, AT3G20650, AT3G20730, AT3G20760, AT3G20820, AT3G20920, AT3G20975, AT3G21050, AT3G21080, AT3G21290, AT3G21300, AT3G21320, AT3G21338,
AT3G21351, AT3G21475, AT3G21530, AT3G21540, AT3G21570, AT3G21620, AT3G21650, AT3G21690, AT3G21770, AT3G21810, AT3G21900, AT3G21940, AT3G21965, AT3G21970, AT3G21980, AT3G22020, AT3G22030, AT3G22053, AT3G22060, AT3G22100, AT3G22160, AT3G22180, AT3G22183, AT3G22240, AT3G22260,
AT3G22275, AT3G22290, AT3G22350, AT3G22410, AT3G22415, AT3G22510, AT3G22520, AT3G22540, AT3G22600, AT3G22720, AT3G22750, AT3G22800, AT3G22845, AT3G22870, AT3G22910, AT3G22920, AT3G23040, AT3G23085, AT3G23160, AT3G23175, AT3G23200, AT3G23245, AT3G23270, AT3G23310, AT3G23530,
AT3G23570, AT3G23600, AT3G23620, AT3G23633, AT3G23690, AT3G23840, AT3G23900, AT3G23930, AT3G23940, AT3G24065, AT3G24180, AT3G24190, AT3G24200, AT3G24216, AT3G24230, AT3G24240, AT3G24420, AT3G24450, AT3G24460, AT3G24506, AT3G24508, AT3G24510, AT3G24518, AT3G24530, AT3G24570,
AT3G24600, AT3G24610, AT3G24640, AT3G24780, AT3G24840, AT3G24929, AT3G25014, AT3G25130, AT3G25200, AT3G25233, AT3G25240, AT3G25400, AT3G25510, AT3G25550, AT3G25590, AT3G25597, AT3G25610, AT3G25630, AT3G25640, AT3G25680, AT3G25720, AT3G25870, AT3G25910, AT3G25990, AT3G26010,
AT3G26020, AT3G26080, AT3G26115, AT3G26130, AT3G26147, AT3G26360, AT3G26430, AT3G26440, AT3G26450, AT3G26470, AT3G26550, AT3G26610, AT3G26670, AT3G26700, AT3G26720, AT3G26730, AT3G26747, AT3G26770, AT3G26910, AT3G26930, AT3G26934, AT3G27110, AT3G27120, AT3G27150, AT3G27210,
AT3G27240, AT3G27270, AT3G27327, AT3G27330, AT3G27340, AT3G27350, AT3G27390, AT3G27400, AT3G27410, AT3G27420, AT3G27470, AT3G27473, AT3G27520, AT3G27640, AT3G27770, AT3G27845, AT3G27880, AT3G27910, AT3G27950, AT3G27970, AT3G27990, AT3G27997, AT3G28157, AT3G28193, AT3G28350,
AT3G28400, AT3G28430, AT3G28480, AT3G28490, AT3G28510, AT3G28520, AT3G28550, AT3G28650, AT3G28695, AT3G28770, AT3G28810, AT3G28830, AT3G28850, AT3G28855, AT3G28865, AT3G28880, AT3G28923, AT3G28925, AT3G28940, AT3G28950, AT3G28960, AT3G28980, AT3G29000, AT3G29034, AT3G29037,
AT3G29105, AT3G29110, AT3G29120, AT3G29130, AT3G29170, AT3G29205, AT3G29220, AT3G29265, AT3G29300, AT3G29330, AT3G29340, AT3G29515, AT3G29630, AT3G29635, AT3G29640, AT3G29644, AT3G29680, AT3G29690, AT3G29725, AT3G29760, AT3G29771, AT3G29772, AT3G29773, AT3G29775, AT3G29776,
AT3G29785, AT3G29791, AT3G29830, AT3G29970, AT3G30110, AT3G30170, AT3G30212, AT3G30250, AT3G30300, AT3G30335, AT3G30383, AT3G30390, AT3G30430, AT3G30540, AT3G30680, AT3G30685, AT3G30703, AT3G30705, AT3G30733, AT3G30740, AT3G30768, AT3G30840, AT3G30852, AT3G30867, AT3G31310,
AT3G31460, AT3G31909, AT3G32023, AT3G32027, AT3G32043, AT3G32047, AT3G32050, AT3G32387, AT3G32435, AT3G32445, AT3G32904, AT3G32914, AT3G32917, AT3G32925, AT3G32960, AT3G32975, AT3G32980, AT3G33030, AT3G33055, AT3G33058, AT3G33070, AT3G33187, AT3G33530, AT3G33565, AT3G41761,
AT3G42050, AT3G42100, AT3G42110, AT3G42140, AT3G42148, AT3G42160, AT3G42180, AT3G42190, AT3G42251, AT3G42255, AT3G42316, AT3G42535, AT3G42542, AT3G42550, AT3G42553, AT3G42645, AT3G42690, AT3G42780, AT3G42796, AT3G42803, AT3G42836, AT3G42890, AT3G42900, AT3G42940, AT3G42970,
AT3G43020, AT3G43144, AT3G43200, AT3G43220, AT3G43240, AT3G43250, AT3G43315, AT3G43402, AT3G43420, AT3G43523, AT3G43570, AT3G43573, AT3G43575, AT3G43610, AT3G43652, AT3G43670, AT3G43710, AT3G43715, AT3G43730, AT3G43740, AT3G43770, AT3G43840, AT3G43850, AT3G43890, AT3G43930,
AT3G43960, AT3G44005, AT3G44080, AT3G44093, AT3G44100, AT3G44150, AT3G44180, AT3G44205, AT3G44230, AT3G44240, AT3G44280, AT3G44330, AT3G44370, AT3G44400, AT3G44410, AT3G44450, AT3G44510, AT3G44516, AT3G44610, AT3G44630, AT3G44710, AT3G44770, AT3G44790, AT3G44805, AT3G44810,
AT3G44840, AT3G44935, AT3G44950, AT3G44970, AT3G45050, AT3G45070, AT3G45093, AT3G45180, AT3G45190, AT3G45200, AT3G45220, AT3G45242, AT3G45248, AT3G45250, AT3G45252, AT3G45260, AT3G45330, AT3G45390, AT3G45410, AT3G45420, AT3G45430, AT3G45440, AT3G45443, AT3G45530, AT3G45620,
AT3G45638, AT3G45660, AT3G45670, AT3G45690, AT3G45710, AT3G45740, AT3G45755, AT3G45770, AT3G45790, AT3G45851, AT3G45935, AT3G45950, AT3G45965, AT3G46110, AT3G46140, AT3G46160, AT3G46170, AT3G46190, AT3G46260, AT3G46270, AT3G46280, AT3G46310, AT3G46350, AT3G46360, AT3G46370,
AT3G46400, AT3G46420, AT3G46470, AT3G46480, AT3G46490, AT3G46540, AT3G46600, AT3G46616, AT3G46680, AT3G46690, AT3G46700, AT3G46720, AT3G46750, AT3G46770, AT3G46840, AT3G46850, AT3G46875, AT3G46911, AT3G46930, AT3G46950, AT3G46960, AT3G46990, AT3G47000, AT3G47050, AT3G47090,
AT3G47100, AT3G47110, AT3G47150, AT3G47160, AT3G47200, AT3G47210, AT3G47230, AT3G47380, AT3G47400, AT3G47490, AT3G47540, AT3G47543, AT3G47560, AT3G47580, AT3G47590, AT3G47610, AT3G47670, AT3G47800, AT3G47830, AT3G47910, AT3G47965, AT3G48020, AT3G48030, AT3G48060, AT3G48080,
AT3G48140, AT3G48180, AT3G48185, AT3G48195, AT3G48200, AT3G48205, AT3G48208, AT3G48220, AT3G48237, AT3G48380, AT3G48440, AT3G48450, AT3G48480, AT3G48540, AT3G48570, AT3G48640, AT3G48650, AT3G48660, AT3G48745, AT3G48760, AT3G48770, AT3G48820, AT3G48830, AT3G48900, AT3G48960,
AT3G49050, AT3G49055, AT3G49060, AT3G49070, AT3G49100, AT3G49130, AT3G49140, AT3G49150, AT3G49160, AT3G49200, AT3G49210, AT3G49220, AT3G49270, AT3G49330, AT3G49340, AT3G49350, AT3G49370, AT3G49610, AT3G49650, AT3G49710, AT3G49744, AT3G49765, AT3G49770, AT3G49810, AT3G49820,
AT3G49930, AT3G49960, AT3G49970, AT3G50010, AT3G50123, AT3G50130, AT3G50160, AT3G50170, AT3G50180, AT3G50190, AT3G50200, AT3G50210, AT3G50280, AT3G50340, AT3G50350, AT3G50370, AT3G50376, AT3G50390, AT3G50430, AT3G50610, AT3G50620, AT3G50640, AT3G50695, AT3G50710, AT3G50764,
AT3G50790, AT3G50860, AT3G50880, AT3G50900, AT3G50990, AT3G51050, AT3G51057, AT3G51075, AT3G51110, AT3G51120, AT3G51130, AT3G51180, AT3G51210, AT3G51230, AT3G51280, AT3G51290, AT3G51330, AT3G51340, AT3G51350, AT3G51360, AT3G51370, AT3G51440, AT3G51450, AT3G51470, AT3G51540,
AT3G51620, AT3G51660, AT3G51670, AT3G51690, AT3G51720, AT3G51750, AT3G51890, AT3G51915, AT3G51950, AT3G52060, AT3G52120, AT3G52170, AT3G52210, AT3G52240, AT3G52250, AT3G52260, AT3G52302, AT3G52330, AT3G52360, AT3G52460, AT3G52470, AT3G52480, AT3G52520, AT3G52535, AT3G52580,
AT3G52630, AT3G52640, AT3G52730, AT3G52765, AT3G52800, AT3G52870, AT3G52900, AT3G52920, AT3G52960, AT3G53070, AT3G53075, AT3G53080, AT3G53190, AT3G53235, AT3G53250, AT3G53270, AT3G53342, AT3G53380, AT3G53390, AT3G53490, AT3G53580, AT3G53590, AT3G53600, AT3G53668, AT3G53810,
AT3G54000, AT3G54040, AT3G54060, AT3G54100, AT3G54120, AT3G54190, AT3G54200, AT3G54210, AT3G54240, AT3G54270, AT3G54440, AT3G54460, AT3G54500, AT3G54520, AT3G54530, AT3G54680, AT3G54740, AT3G54780, AT3G54790, AT3G54802, AT3G54880, AT3G54925, AT3G54980, AT3G55050, AT3G55070,
AT3G55160, AT3G55180, AT3G55252, AT3G55410, AT3G55420, AT3G55470, AT3G55550, AT3G55590, AT3G55605, AT3G55640, AT3G55672, AT3G55677, AT3G55690, AT3G55700, AT3G55710, AT3G55735, AT3G55760, AT3G55780, AT3G55790, AT3G55840, AT3G55860, AT3G55870, AT3G55940, AT3G55960, AT3G56050,
AT3G56060, AT3G56080, AT3G56140, AT3G56160, AT3G56210, AT3G56220, AT3G56277, AT3G56290, AT3G56300, AT3G56310, AT3G56320, AT3G56360, AT3G56410, AT3G56540, AT3G56550, AT3G56610, AT3G56720, AT3G56750, AT3G56760, AT3G56880, AT3G56890, AT3G56930, AT3G57070, AT3G57100, AT3G57110,
AT3G57120, AT3G57160, AT3G57210, AT3G57250, AT3G57280, AT3G57310, AT3G57350, AT3G57400, AT3G57450, AT3G57460, AT3G57470, AT3G57480, AT3G57540, AT3G57630, AT3G57640, AT3G57700, AT3G57730, AT3G57740, AT3G57780, AT3G57800, AT3G57820, AT3G57950, AT3G57958, AT3G58020, AT3G58060,
AT3G58090, AT3G58130, AT3G58140, AT3G58180, AT3G58193, AT3G58210, AT3G58280, AT3G58310, AT3G58370, AT3G58380, AT3G58420, AT3G58440, AT3G58480, AT3G58510, AT3G58520, AT3G58530, AT3G58560, AT3G58580, AT3G58610, AT3G58630, AT3G58640, AT3G58676, AT3G58720, AT3G58770, AT3G58830,
AT3G58890, AT3G58910, AT3G58920, AT3G58930, AT3G58940, AT3G58960, AT3G59068, AT3G59080, AT3G59110, AT3G59150, AT3G59180, AT3G59200, AT3G59230, AT3G59260, AT3G59300, AT3G59320, AT3G59330, AT3G59350, AT3G59440, AT3G59450, AT3G59455, AT3G59570, AT3G59630, AT3G59660, AT3G59710,
AT3G59730, AT3G59740, AT3G59750, AT3G59765, AT3G59780, AT3G59840, AT3G59850, AT3G59880, AT3G59890, AT3G60040, AT3G60110, AT3G60170, AT3G60200, AT3G60210, AT3G60245, AT3G60260, AT3G60340, AT3G60370, AT3G60420, AT3G60440, AT3G60450, AT3G60520, AT3G60540, AT3G60580, AT3G60590,
AT3G60690, AT3G60700, AT3G60710, AT3G60780, AT3G60790, AT3G60860, AT3G60920, AT3G60940, AT3G60972, AT3G60980, AT3G61035, AT3G61118, AT3G61160, AT3G61198, AT3G61200, AT3G61240, AT3G61270, AT3G61280, AT3G61300, AT3G61310, AT3G61500, AT3G61545, AT3G61560, AT3G61610, AT3G61660,
AT3G61700, AT3G61763, AT3G61770, AT3G61810, AT3G61820, AT3G61826, AT3G61840, AT3G61898, AT3G61900, AT3G61950, AT3G61960, AT3G61980, AT3G62010, AT3G62080, AT3G62097, AT3G62120, AT3G62180, AT3G62200, AT3G62240, AT3G62260, AT3G62280, AT3G62330, AT3G62350, AT3G62360, AT3G62380,
AT3G62422, AT3G62455, AT3G62500, AT3G62580, AT3G62640, AT3G62650, AT3G62725, AT3G62990, AT3G63020, AT3G63052, AT3G63095, AT3G63233, AT3G63240, AT3G63320, AT3G63360, AT3G63380, AT4G00005, AT4G00160, AT4G00165, AT4G00200, AT4G00300, AT4G00356, AT4G00580, AT4G00700, AT4G00750,
AT4G00810, AT4G00840, AT4G00880, AT4G00890, AT4G00895, AT4G00905, AT4G01040, AT4G01090, AT4G01110, AT4G01170, AT4G01180, AT4G01200, AT4G01210, AT4G01270, AT4G01280, AT4G01290, AT4G01410, AT4G01460, AT4G01515, AT4G01530, AT4G01610, AT4G01700, AT4G01730, AT4G01740, AT4G01780,
AT4G01860, AT4G01870, AT4G01890, AT4G01897, AT4G01925, AT4G01960, AT4G02030, AT4G02120, AT4G02170, AT4G02190, AT4G02230, AT4G02250, AT4G02320, AT4G02325, AT4G02340, AT4G02370, AT4G02405, AT4G02410, AT4G02420, AT4G02450, AT4G02465, AT4G02480, AT4G02540, AT4G02541, AT4G02620,
AT4G02650, AT4G02660, AT4G02740, AT4G02750, AT4G02820, AT4G02900, AT4G02940, AT4G02950, AT4G03010, AT4G03020, AT4G03090, AT4G03113, AT4G03130, AT4G03135, AT4G03165, AT4G03200, AT4G03230, AT4G03250, AT4G03260, AT4G03300, AT4G03370, AT4G03376, AT4G03380, AT4G03420, AT4G03440,
AT4G03460, AT4G03470, AT4G03505, AT4G03540, AT4G03660, AT4G03740, AT4G03800, AT4G03816, AT4G03820, AT4G03824, AT4G03923, AT4G04090, AT4G04100, AT4G04120, AT4G04190, AT4G04200, AT4G04255, AT4G04296, AT4G04313, AT4G04320, AT4G04340, AT4G04404, AT4G04410, AT4G04426, AT4G04670,
AT4G04692, AT4G04730, AT4G04790, AT4G04925, AT4G04960, AT4G04972, AT4G04985, AT4G05018, AT4G05040, AT4G05060, AT4G05140, AT4G05160, AT4G05170, AT4G05230, AT4G05310, AT4G05475, AT4G05490, AT4G05497, AT4G05523, AT4G05590, AT4G06474, AT4G06508, AT4G06523, AT4G06528, AT4G06534,
AT4G06537, AT4G06550, AT4G06551, AT4G06553, AT4G06569, AT4G06571, AT4G06572, AT4G06595, AT4G06612, AT4G06619, AT4G06636, AT4G06639, AT4G06658, AT4G06670, AT4G06676, AT4G06700, AT4G06702, AT4G06750, AT4G07475, AT4G07742, AT4G07790, AT4G07820, AT4G07825, AT4G07850, AT4G07934,
AT4G07940, AT4G07950, AT4G07990, AT4G08035, AT4G08039, AT4G08078, AT4G08096, AT4G08145, AT4G08220, AT4G08230, AT4G08263, AT4G08280, AT4G08340, AT4G08347, AT4G08351, AT4G08360, AT4G08380, AT4G08406, AT4G08450, AT4G08455, AT4G08490, AT4G08540, AT4G08555, AT4G08580, AT4G08630,
AT4G08640, AT4G08691, AT4G08780, AT4G08850, AT4G08860, AT4G08953, AT4G08990, AT4G09060, AT4G09090, AT4G09100, AT4G09110, AT4G09120, AT4G09130, AT4G09300, AT4G09340, AT4G09420, AT4G09480, AT4G09540, AT4G09560, AT4G09690, AT4G09750, AT4G09760, AT4G09770, AT4G09780, AT4G09830,
AT4G09850, AT4G09870, AT4G09930, AT4G09950, AT4G10150, AT4G10160, AT4G10170, AT4G10200, AT4G10210, AT4G10220, AT4G10290, AT4G10320, AT4G10360, AT4G10370, AT4G10410, AT4G10460, AT4G10480, AT4G10500, AT4G10507, AT4G10510, AT4G10520, AT4G10540, AT4G10650, AT4G10655, AT4G10720,
AT4G10780, AT4G10860, AT4G10890, AT4G10895, AT4G10955, AT4G10970, AT4G10980, AT4G11000, AT4G11030, AT4G11170, AT4G11175, AT4G11190, AT4G11216, AT4G11290, AT4G11310, AT4G11340, AT4G11350, AT4G11385, AT4G11393, AT4G11400, AT4G11410, AT4G11440, AT4G11521, AT4G11540, AT4G11550
